Ineffective esophageal peristalsis
Homo sapiens, Human Phenotype Ontology gene annotations

Reduced or inadequate esophageal peristalsis, with resultant slow passage of contents through the esophagus.

Identifier: HP:0031857
Synonyms: Ineffective esophageal motility
Parent terms: is a Abnormal esophagus physiology; is a Hypoperistalsis
Child terms with annotated genes: Achalasia (18)

Genes with this phenotype in their diseases (3):
- MYH11 (myosin heavy chain 11): visceral myopathy 2 (OMIM:619350, 2/8)
- MYO1H (myosin IH): central hypoventilation syndrome, congenital, 2, and autonomic dysfunction (OMIM:619482, 3/3)
- PHOX2B (paired like homeobox 2B): central hypoventilation syndrome, congenital, 1, with or without Hirschsprung disease (OMIM:209880, 4/20)

Further genes annotated to more specific terms (17):
- SAMD9 (sterile alpha motif domain containing 9)
- COL4A5 (collagen type IV alpha 5 chain)
- GLA (galactosidase alpha)
- GMPPA (GDP-mannose pyrophosphorylase A)
- MEIS2 (Meis homeobox 2)
- FLVCR1 (FLVCR choline and heme transporter 1)
- IARS2 (isoleucyl-tRNA synthetase 2, mitochondrial)
- BUD13 (BUD13 spliceosome associated protein)
- ACTB (actin beta)
- GUCY1A1 (guanylate cyclase 1 soluble subunit alpha 1)
- MRAP (melanocortin 2 receptor accessory protein)
- STAT3 (signal transducer and activator of transcription 3)
- AAAS (aladin WD repeat nucleoporin)
- COL4A6 (collagen type IV alpha 6 chain)
- NDC1 (NDC1 transmembrane nucleoporin)
- IVNS1ABP (influenza virus NS1A binding protein)
- TRAPPC11 (trafficking protein particle complex subunit 11)
